miRNA-mediated gene silencing by inhibition of translation
Macaca mulatta, Gene Ontology annotations

An RNA interference pathway in which microRNAs (miRNAs) block the translation of target mRNAs into proteins. Once incorporated into a RNA-induced silencing complex (RISC), a miRNA will typically mediate repression of translation if the miRNA imperfectly base-pairs with the 3' untranslated regions of target mRNAs.

Identifier: GO:0035278
Synonyms: down regulation of translation involved in gene silencing by miRNA; down-regulation of translation involved in gene silencing by miRNA; downregulation of translation involved in gene silencing by miRNA; gene silencing by miRNA, negative regulation of translation; miRNA mediated inhibition of translation; negative regulation of translation involved in gene silencing by microRNA
Parent terms: is a negative regulation of translation; is a miRNA-mediated post-transcriptional gene silencing
Aspect: biological process
Evidence codes: IBA biological aspect of ancestor; IEA electronic annotation

Genes annotated directly (3):
- WTIP (WT1 interacting protein): involved in, IBA; IEA
- LIMD1 (LIM domain containing 1): involved in, IBA; IEA
- AJUBA (ajuba LIM protein): involved in, IBA; IEA

Genes annotated directly: involved in, IEA (9):
- ZFP36 (ZFP36 ring finger protein)
- AGO3 (argonaute RISC catalytic component 3)
- AGO1 (argonaute RISC component 1)
- EIF4G1 (eukaryotic translation initiation factor 4 gamma 1)
- AGO2 (argonaute RISC catalytic component 2)
- EIF6 (eukaryotic translation initiation factor 6)
- TNRC6A (trinucleotide repeat containing adaptor 6A)
- TRIM71 (tripartite motif containing 71)
- AGO4 (argonaute RISC component 4)
